Structure: gonad (part 1 of 2)
Species: Drosophila melanogaster
Database: Alliance of Genome Resources curated wild-type expression
Description: The organ of the reproductive system in which the germ cells reside.
Identifier: FBbt:00004858
Parent terms: is a multicellular structure; part of reproductive system
Child terms with annotated genes: gonadal sheath (39); fusome (9); ovary (1077); testis (1666); ring canal (16); gamete (1181); gonadal somatic stem cell (38); larval ovary (4); larval testis (1)
Further genes annotated only to more specific terms: 2216

Genes expressed here (366):
- abd-A: (embryonic stage 16, immunohistochemistry) PMID:1979297; (embryonic stage 13, immunohistochemistry) PMID:1358590
- Abd-B (Abdominal B): (embryonic stage 13, in situ reporter) PMID:7600996
- abs (abstrakt): (wandering third instar larval stage, in situ reporter)
- Act42A: (embryonic stage, transcript expression) PMID:1694472
- ACXD (Adenylyl cyclase X D): (embryonic stage 13, RNA in situ); (embryonic stage 16, RNA in situ); 2 more
- aft: (embryonic stage, immunohistochemistry) PMID:10068643; (gastrula stage, immunohistochemistry) PMID:10068643; 20 more
- alphaTub84B (alpha-Tubulin at 84B): (adult stage, western) PMID:2492961
- Aos1 (Activator of SUMO 1): (embryonic stage 16, RNA in situ); (embryonic stage 16, RNA in situ) PMID:18755298; 6 more
- AP-2alpha: (embryonic stage 14, RNA in situ); (embryonic stage 15, RNA in situ); 2 more
- ari-1: (adult stage, northern) PMID:10880484
- Arl6IP1: (embryonic stage 13, RNA in situ); (embryonic stage 16, RNA in situ); 2 more
- arm: (embryonic stage 13, immunohistochemistry) PMID:12900457; (embryonic stage 14, immunohistochemistry) PMID:12900457; 1 more
- armi: (embryonic stage 13, RNA in situ); (embryonic stage 14, RNA in situ); 2 more
- Atf3: (embryonic stage 16, RNA in situ); (embryonic stage 13, RNA in situ); 2 more
- Atg101: (embryonic stage 13, RNA in situ); (embryonic stage 14, RNA in situ); 2 more
- ATP7: (third instar larval stage, in situ reporter) PMID:18321764
- awd: (embryonic stage 15, RNA in situ); (embryonic stage 13, RNA in situ); 2 more
- ball: (late embryonic stage, RNA in situ) PMID:25190057
- BaraA1: (embryonic stage 15, RNA in situ); (embryonic stage 13, RNA in situ); 2 more
- BaraA2: (embryonic stage 15, RNA in situ); (embryonic stage 14, RNA in situ); 2 more
- BCL7-like: (embryonic stage 14, RNA in situ); (embryonic stage 16, RNA in situ); 2 more
- bero: (embryonic stage 15, RNA in situ); (embryonic stage 16, RNA in situ); 2 more
- bgcn (benign gonial cell neoplasm): (embryonic stage 14, RNA in situ); (embryonic stage 16, RNA in situ); 2 more
- Boot: (embryonic stage 15, RNA in situ); (embryonic stage 13, RNA in situ); 2 more
- Brf: (embryonic stage 14, RNA in situ); (embryonic stage 16, RNA in situ); 2 more
- bru1: (embryonic stage 14, RNA in situ); (embryonic stage 16, RNA in situ); 2 more
- brwl: (embryonic stage 16, RNA in situ); (embryonic stage 13, RNA in situ); 2 more
- Btk: (third instar larval stage, RNA in situ) PMID:2129225
- c(3)G (crossover suppressor on 3 of Gowen): (embryonic stage 16, RNA in situ); (embryonic stage 13, RNA in situ); 2 more
- cad: (third instar larval stage, RNA in situ) PMID:2433048
- Cam: (embryonic stage 15, RNA in situ); (embryonic stage 13, RNA in situ); 2 more
- CCT5: (embryonic stage 15, RNA in situ); (embryonic stage 16, RNA in situ); 2 more
- Cdk1: (embryonic stage 15, RNA in situ); (embryonic stage 14, RNA in situ); 2 more
- CDK2AP1: (embryonic stage 15, RNA in situ); (embryonic stage 14, RNA in situ); 2 more
- Cenp-C: (embryonic stage 13, RNA in situ); (embryonic stage 14, RNA in situ); 2 more
- CG10341: (embryonic stage 16, RNA in situ); (embryonic stage 14, RNA in situ); 2 more
- CG10979 (uncharacterized protein): (embryonic stage 15, RNA in situ); (embryonic stage 13, RNA in situ); 2 more
- CG11123: (embryonic stage 15, RNA in situ); (embryonic stage 13, RNA in situ); 2 more
- CG11125: (embryonic stage 14, RNA in situ); (embryonic stage 15, RNA in situ); 2 more
- CG11380 (uncharacterized protein): (embryonic stage 15, RNA in situ); (embryonic stage 13, RNA in situ); 2 more
- CG11456: (embryonic stage 16, RNA in situ); (embryonic stage 14, RNA in situ); 2 more
- CG11883: (embryonic stage 13, RNA in situ); (embryonic stage 14, RNA in situ); 2 more
- CG12493: (embryonic stage 15, RNA in situ); (embryonic stage 13, RNA in situ); 2 more
- CG12576: (embryonic stage 15, RNA in situ); (embryonic stage 14, RNA in situ); 2 more
- CG12592: (embryonic stage 13, RNA in situ); (embryonic stage 16, RNA in situ); 2 more
- CG12744: (embryonic stage 14, RNA in situ); (embryonic stage 16, RNA in situ); 2 more
- CG13005 (uncharacterized protein): (embryonic stage 15, RNA in situ); (embryonic stage 13, RNA in situ); 2 more
- CG14545: (embryonic stage 15, RNA in situ); (embryonic stage 13, RNA in situ); 2 more
- CG14657: (embryonic stage 13, RNA in situ); (embryonic stage 16, RNA in situ); 2 more
- CG14712: (embryonic stage 13, RNA in situ); (embryonic stage 15, RNA in situ); 2 more
- CG14856: (embryonic stage 15, RNA in situ); (embryonic stage 13, RNA in situ); 2 more
- CG15446: (embryonic stage 15, RNA in situ); (embryonic stage 13, RNA in situ); 2 more
- CG1572: (embryonic stage 16, RNA in situ); (embryonic stage 13, RNA in situ); 2 more
- CG15812: (embryonic stage 15, RNA in situ); (embryonic stage 14, RNA in situ); 2 more
- CG1620: (embryonic stage 14, RNA in situ); (embryonic stage 16, RNA in situ); 2 more
- CG17385: (embryonic stage 16, RNA in situ); (embryonic stage 15, RNA in situ); 2 more
- CG17734: (embryonic stage 14, RNA in situ); (embryonic stage 16, RNA in situ); 2 more
- CG17801: (embryonic stage 15, RNA in situ); (embryonic stage 14, RNA in situ); 2 more
- CG18528: (embryonic stage 16, RNA in situ); (embryonic stage 13, RNA in situ); 2 more
- CG2493: (embryonic stage 14, RNA in situ); (embryonic stage 15, RNA in situ); 2 more
- CG2656: (embryonic stage 15, RNA in situ); (embryonic stage 13, RNA in situ); 2 more
- CG30403 (uncharacterized protein): (embryonic stage 13, RNA in situ); (embryonic stage 16, RNA in situ); 2 more
- CG30431 (uncharacterized protein): (embryonic stage 16, RNA in situ); (embryonic stage 13, RNA in situ); 2 more
- CG31368: (embryonic stage 15, RNA in situ); (embryonic stage 16, RNA in situ); 2 more
- CG31612: (embryonic stage 13, RNA in situ); (embryonic stage 14, RNA in situ); 2 more
- CG31676: (embryonic stage 13, RNA in situ); (embryonic stage 14, RNA in situ); 2 more
- CG3176: (embryonic stage 13, RNA in situ); (embryonic stage 14, RNA in situ); 2 more
- CG31917: (embryonic stage 13, RNA in situ); (embryonic stage 14, RNA in situ); 2 more
- CG32243: (embryonic stage 16, RNA in situ); (embryonic stage 13, RNA in situ); 2 more
- CG32486: (embryonic stage 16, RNA in situ); (embryonic stage 14, RNA in situ); 2 more
- CG32706: (embryonic stage 16, RNA in situ); (embryonic stage 14, RNA in situ); 2 more
- CG32817: (embryonic stage 13, RNA in situ); (embryonic stage 16, RNA in situ); 2 more
- CG3430: (embryonic stage 15, RNA in situ); (embryonic stage 16, RNA in situ); 2 more
- CG34310: (embryonic stage 15, RNA in situ); (embryonic stage 14, RNA in situ); 2 more
- CG3860: (embryonic stage 13, RNA in situ); (embryonic stage 16, RNA in situ); 2 more
- CG3919: (embryonic stage 16, RNA in situ); (embryonic stage 13, RNA in situ); 2 more
- CG3987: (embryonic stage 15, RNA in situ); (embryonic stage 16, RNA in situ); 2 more
- CG4041: (embryonic stage 16, RNA in situ); (embryonic stage 13, RNA in situ); 2 more
- CG42232: (embryonic stage 15, RNA in situ); (embryonic stage 16, RNA in situ); 2 more
- CG42673: (embryonic stage 16, RNA in situ); (embryonic stage 14, RNA in situ); 2 more
- CG42788: (embryonic stage 13, RNA in situ); (embryonic stage 15, RNA in situ); 2 more
- CG4281: (embryonic stage 15, RNA in situ); (embryonic stage 13, RNA in situ); 2 more
- CG43693: (embryonic stage 16, RNA in situ); (embryonic stage 14, RNA in situ); 2 more
- CG4502: (embryonic stage 13, RNA in situ); (embryonic stage 16, RNA in situ); 2 more
- CG4951: (embryonic stage 13, RNA in situ); (embryonic stage 16, RNA in situ); 2 more
- CG4968: (embryonic stage 16, RNA in situ); (embryonic stage 15, RNA in situ); 2 more
- CG5114: (embryonic stage 13, RNA in situ); (embryonic stage 16, RNA in situ); 2 more
- CG5149: (embryonic stage 14, RNA in situ); (embryonic stage 13, RNA in situ); 3 more
- CG5355: (embryonic stage 16, RNA in situ); (embryonic stage 14, RNA in situ); 2 more
- CG5498: (embryonic stage 16, RNA in situ); (embryonic stage 14, RNA in situ); 2 more
- CG5541: (embryonic stage 13, RNA in situ); (embryonic stage 14, RNA in situ); 2 more
- CG6225: (embryonic stage 15, RNA in situ); (embryonic stage 13, RNA in situ); 2 more
- CG6693 (uncharacterized protein): (embryonic stage 15, RNA in situ); (embryonic stage 14, RNA in situ); 2 more
- CG6937: (embryonic stage 15, RNA in situ); (embryonic stage 13, RNA in situ); 2 more
- CG6999: (embryonic stage 13, RNA in situ); (embryonic stage 14, RNA in situ); 2 more
- CG7878: (embryonic stage 14, RNA in situ); (embryonic stage 15, RNA in situ); 2 more
- CG8034: (embryonic stage 13, RNA in situ); (embryonic stage 14, RNA in situ); 2 more
- CG8142: (embryonic stage 14, RNA in situ); (embryonic stage 16, RNA in situ); 2 more
- CG8149: (embryonic stage 14, RNA in situ); (embryonic stage 15, RNA in situ); 2 more
- CG8209: (embryonic stage 15, RNA in situ); (embryonic stage 13, RNA in situ); 2 more
- CG8915 (uncharacterized protein): (embryonic stage 16, RNA in situ); (embryonic stage 13, RNA in situ); 2 more
- CG9705: (embryonic stage 15, RNA in situ); (embryonic stage 16, RNA in situ); 2 more
- Cht2: (embryonic stage 15, RNA in situ); (embryonic stage 16, RNA in situ); 2 more
- Cpsf6: (embryonic stage 13, RNA in situ); (embryonic stage 16, RNA in situ); 2 more
- Cpsf73: (embryonic stage 14, RNA in situ); (embryonic stage 13, RNA in situ); 2 more
- crm: (embryonic stage, immunohistochemistry) PMID:9310333
- croc: (embryonic stage 16, RNA in situ); (embryonic stage 15, RNA in situ); 2 more
- crp: (embryonic stage 16, RNA in situ); (embryonic stage 14, RNA in situ); 2 more
- CtIP: (embryonic stage 15, RNA in situ); (embryonic stage 16, RNA in situ); 2 more
- Ctr9: (embryonic stage 13, RNA in situ); (embryonic stage 14, RNA in situ); 2 more
- cuc: (wandering third instar larval stage, in situ reporter)
- Cul1: (third instar larval stage, immunohistochemistry) PMID:10952875
- cup (cup): (embryonic stage 13, RNA in situ); (embryonic stage 14, RNA in situ); 2 more
- cyc: (embryonic stage 16, RNA in situ); (embryonic stage 15, RNA in situ); 2 more
- Cyp28d2: (third instar larval stage, RNA in situ) PMID:19289821
- Cyp305a1: (third instar larval stage, RNA in situ) PMID:19289821
- Cyp309a2: (third instar larval stage, RNA in situ) PMID:19289821
- Cyp312a1: (third instar larval stage, RNA in situ) PMID:19289821
- cyp33: (embryonic stage 14, RNA in situ); (embryonic stage 15, RNA in situ); 2 more
- Cyp4ad1: (third instar larval stage, RNA in situ) PMID:19289821
- Cyp6a17: (embryonic stage 14, RNA in situ); (embryonic stage 15, RNA in situ); 2 more
- Cyp6a22: (third instar larval stage, RNA in situ) PMID:19289821
- Cyp6t1: (third instar larval stage, RNA in situ) PMID:19289821
- Cyp6u1: (third instar larval stage, RNA in situ) PMID:19289821
- Cyp6v1: (third instar larval stage, RNA in situ) PMID:19289821
- dbf (doublefault): (wandering third instar larval stage, in situ reporter)
- Dcp-1: (embryonic stage 17, RNA in situ) PMID:8999799; (embryonic stage 16, RNA in situ) PMID:8999799
- Desat1: (embryonic stage 16, RNA in situ); (embryonic stage 14, RNA in situ); 2 more
- Det: (embryonic stage 16, RNA in situ) PMID:10764741; (embryonic stage 15, RNA in situ) PMID:10764741
- Dg: (embryonic stage 16, immunohistochemistry) PMID:18820475; (embryonic stage 15, immunohistochemistry) PMID:18820475; 2 more
- dgrn: (embryonic stage 13, RNA in situ); (embryonic stage 14, RNA in situ); 2 more
- Dhx15: (embryonic stage 14, RNA in situ); (embryonic stage 16, RNA in situ); 2 more
- dlg1: (embryonic stage 17, immunohistochemistry) PMID:18501681; (embryonic stage 16, immunohistochemistry) PMID:18501681; 1 more
- dpa (disc proliferation abnormal): (embryonic stage 17, RNA in situ) PMID:19855024; (embryonic stage 17, RNA in situ) PMID:7489728; 5 more
- Dph5: (embryonic stage 14, RNA in situ); (embryonic stage 13, RNA in situ); 2 more
- dpr17: (embryonic stage 13, RNA in situ); (embryonic stage 16, RNA in situ); 2 more
- Dpy-30L1: (larval stage, in situ reporter) PMID:18588663
- dsx: (embryonic stage 16, RNA in situ); (embryonic stage 14, RNA in situ); 13 more
- Duba: (embryonic stage 15, RNA in situ); (embryonic stage 13, RNA in situ); 2 more
- dUTPase: (embryonic stage 14, RNA in situ); (embryonic stage 15, RNA in situ); 2 more
- E(z): (embryonic stage 15, RNA in situ); (embryonic stage 13, RNA in situ); 2 more
- ebd1: (embryonic stage 14, RNA in situ); (embryonic stage 13, RNA in situ); 2 more
- Ect3: (embryonic stage 15, RNA in situ); (embryonic stage 13, RNA in situ); 2 more
- Edem1 (ER degradation enhancer, mannosidase alpha-like 1): (third instar larval stage, RNA in situ) PMID:20652954
- egg: (embryonic stage 16, RNA in situ); (embryonic stage 13, RNA in situ); 2 more
- Elp3 (Elongator complex protein 3): (embryonic stage 14, RNA in situ); (embryonic stage 15, RNA in situ); 2 more
- Epg5 (ectopic P-granules autophagy protein 5): (embryonic stage 15, RNA in situ); (embryonic stage 13, RNA in situ); 2 more
- esg: (embryonic stage 16, RNA in situ) PMID:11902678; (embryonic stage 15, RNA in situ) PMID:11902678; 1 more
- fal: (embryonic stage 15, RNA in situ); (embryonic stage 13, RNA in situ); 2 more
- Fas1: (embryonic stage, immunohistochemistry) PMID:1638985; (embryonic stage, RNA in situ) PMID:1638985; 4 more
- Fas3: (embryonic stage 16, immunohistochemistry) PMID:17609117; (embryonic stage 15, immunohistochemistry) PMID:17609117; 1 more
- Fib: (embryonic stage 16, RNA in situ); (embryonic stage 14, RNA in situ); 2 more
- Fkbp39: (embryonic stage 16, RNA in situ); (embryonic stage 13, RNA in situ); 2 more
- Fkbp59: (embryonic stage 13, RNA in situ); (embryonic stage 16, RNA in situ); 2 more
- Fmr1: (embryonic stage 16, immunohistochemistry) PMID:12460546; (embryonic stage 17, immunohistochemistry) PMID:12460546
- FoxK: (embryonic stage 13, RNA in situ); (embryonic stage 16, RNA in situ); 2 more
- frj (farjavit): (embryonic stage 16, RNA in situ); (embryonic stage 14, RNA in situ); 2 more
- fru: (third instar larval stage, immunohistochemistry) PMID:10861565
- Fs: (embryonic stage 15, RNA in situ) PMID:19241394
- Fs(2)Ket: (embryonic stage 17, RNA in situ) PMID:11102382; (embryonic stage 14, RNA in situ) PMID:11102382; 2 more
- ftz-f1: (embryonic stage 13, RNA in situ); (embryonic stage 16, RNA in situ); 2 more
- Galphai: (embryonic stage 15, RNA in situ); (embryonic stage 14, RNA in situ); 2 more
- Gapdh1: (embryonic stage 14, RNA in situ); (embryonic stage 15, RNA in situ); 2 more
- geminin: (embryonic stage 14, RNA in situ); (embryonic stage 15, RNA in situ); 2 more
- Gen: (embryonic stage 15, RNA in situ); (embryonic stage 14, RNA in situ); 2 more
- gkt: (embryonic stage 16, RNA in situ) PMID:10940635
- gNacalpha: (embryonic stage 16, RNA in situ); (embryonic stage 14, RNA in situ); 2 more
- Gnmt: (embryonic stage 13, RNA in situ); (embryonic stage 15, RNA in situ); 2 more
- HDAC1: (embryonic stage 14, RNA in situ); (embryonic stage 16, RNA in situ); 2 more
- Him: (embryonic stage 14, RNA in situ); (embryonic stage 16, RNA in situ); 2 more
- Hinfp: (embryonic stage 15, RNA in situ); (embryonic stage 13, RNA in situ); 2 more
- HP1D3csd: (embryonic stage 16, RNA in situ); (embryonic stage 15, RNA in situ); 2 more
- Hrb27C: (wandering third instar larval stage, in situ reporter)
- hrg: (embryonic stage 14, RNA in situ); (embryonic stage 13, RNA in situ); 2 more
- Hsp26: (embryonic stage 16, RNA in situ); (embryonic stage 15, RNA in situ); 2 more
- Hsp60B: (wandering third instar larval stage, in situ reporter)
- if: (embryonic stage, immunohistochemistry) PMID:2961459
- IKKbeta: (embryonic stage 15, RNA in situ); (embryonic stage 14, RNA in situ); 2 more
- Ip6k (Inositol hexakisphosphate kinase): (embryonic stage 14, RNA in situ); (embryonic stage 16, RNA in situ); 2 more
- Ipo9 (Importin 9): (embryonic stage 16, RNA in situ); (embryonic stage 13, RNA in situ); 2 more
- Iswi: (embryonic stage 15, northern) PMID:7908117; (embryonic stage 16, northern) PMID:7908117; 12 more
- janA: (third instar larval stage, in situ reporter) PMID:7700229
- jar (jaguar): (adult stage, protein expression) PMID:1429838
